cytokine receptor binding
Xenopus laevis, Gene Ontology annotations

Binding to a cytokine receptor.

Identifier: GO:0005126
Synonyms: hematopoietin/interferon-class (D200-domain) cytokine receptor binding
Parent terms: is a signaling receptor binding
Child terms with annotated genes: ciliary neurotrophic factor receptor binding (1); erythropoietin receptor binding (2); growth hormone receptor binding (5); type II interferon receptor binding (2); leukemia inhibitory factor receptor binding (1); interleukin-1 receptor binding (1); macrophage colony-stimulating factor receptor binding (2); transforming growth factor beta receptor binding (6); neurotrophin receptor binding (2); vascular endothelial growth factor receptor binding (3); stem cell factor receptor binding (2); tumor necrosis factor receptor superfamily binding (26); chemokine receptor binding (16)
Aspect: molecular function
Evidence codes: IEA electronic annotation

Genes annotated directly (3):
- il15.S (interleukin 15 S homeolog): enables, IEA
- ifn3.S (type I intron-containing interferon 3 S homeolog): enables, IEA
- il21.S (interleukin 21 S homeolog): enables, IEA

Further genes annotated to more specific terms (69):
epo.L, cxcl8a.2.L, cxcl2.S, tnfsf11.S, tnfsf15.S, faslg.L, kitlg.L, ltb.S, traf2.S, traf2.L, cxcl8b.2.L, ntf3.S, tnfsf13b.L, tyk2.L, ccl5.L, eda.S, jak1.S, traf4.L, clcf1.L, il34.L, tgfb2.L, cxcl8a.L, traf6.L, jak1.L, cxcl14.L,
vegfc.L, tnfsf10.S, cxcl8a.S, vegfc.S, cxcl8a.2.S, jak2.L, tnfsf10l.L, lta.L, cxcl10.S, il1b.S, tgfb2.S, tnfsf10.L, lif.L, lefty1.L, kitlg.S, ntf3.L, cxcl8b.S, ccl20.L, faslg.S, traf3.L, eda.L, cxcl12.S, gh2.S, ccl4.L, traf5.L,
cxcl10.L, il34.S, lefty1.S, cxcl12.L, tnf.L, ifng.L, cxcl13.L, cd40lg.L, vegfd.L, tnfsf15.L, tgfb1.S, XB22061511.L, ifng.S, tgfb1.L, traf3.S, epo.S, tnf.S, traf6.S, lta.S
